mmu-miR-12178-3p
Mus musculus, DIANA-TarBase v9

Targets supported by HITS-CLIP (4):
- Limd1 (LIM domains containing 1)
- Agfg1 (ArfGAP with FG repeats 1)
- AW146154 (expressed sequence AW146154)
- Actr1a (ARP1 actin-related protein 1A, centractin alpha)
